Organism: Homo sapiens
Source: Harmonizome dataset BioGPS Human Cell Type and Tissue Gene Expression Profiles
Set type: cell type or tissue
Association: gene-cell type or tissue associations by differential expression of gene across cell types and tissues
Measurement: gene expression by microarray

High expression (1644):
LY6G6C, DCD, DSC3, DSC1, SCGB1D2, WFDC5, POF1B, CST6, ZNF701, CCL27, KRT2, KRT1, KRT10, SCGB2A2, CALML5, TMEM45A, OR1F2P, IRX4, EYA4, SAA3P, ZBTB24, TUFT1, WNT8B, PERP, CA9,
INTU, DEGS1, ZNF749, LORICRIN, KRTDAP, FLG, DSG1, CDSN, RNF183, HTR3B, CARD18, ZNF273, MAP3K19, LOC100286895, NUDT19, PRRG4, PZP, TLCD3A, ZNF461, MBD5, ZKSCAN3, EDRF1, CCNYL2, WFDC8, WDR64,
DSP, OR1L4, LOC389768, HUNK, PAQR5, CASK, TINAGL1, RNASEL, LAMB4, ITPR2, KRT14, CYP2W1, PCDHA9, SEC22A, ZNF493, KRT15, OR2Z1, ZNF81, DMKN, ZNF750, FGD6, ROBO4, NUDT9P1, FBXL20, CSTF2,
SIK1, ZNF460, DUX1, ZNF613, IFT54, PRDM14, RPL35A, CXCL14, ARHGEF15, LUZP2, USP50, ALMS1, TBX15, SH2D4A, ZNF454, IPPK, RHNO1, BRCA2, EGLN3, ANP32CP, LACRT, SCN9A, NAT9, TSLIG2, MANEA,
ARHGAP24, ALPK1, CHD2, OR1F1, GDA, ZBTB22, POLR2A, PHETA1, ACER1, OR4X1, FAM66D, KIF20B, HES1, NPR2, DENND4C, GABRR2, SLC5A8, SLC38A12, PTGR2, CTNNBIP1, MRGPRX3, SLC16A12, ZNF284, GPD2, ZNF212,
ALPK3, GABRB2, ZFP28, CYP39A1, FBXO8, AGMAT, GUSBP15, ZNF256, PGBD3, DBR1, VPS53, RP1, ZNF471, ELOVL3, MSX2, AHNAK2, PPP1R13L, TRAPPC13, UPK1A, SERPINB5, LYPD3, ANTXR1, CER1, ADAM5, SLURP1,
KRT5, TFAP2C, TRIM29, WT1-AS, GJB3, PKP1, SLC16A10, COLEC10, COL7A1, IRF6, POLR1G, SLC41A1, POMGNT1, HYAL4, KRT17, TP63, MICOS10P1, SNX16, CEP97, EML5, HROB, OR10AD1, SPAG17, MAGEA4, H2AJ,
ITPRID2, ZNF468, ZNF605, CCNJ, EMSY, RBBP8NL, N4BP3, ZNF518A, NLN, ZNF30, GAB4, SPRY1, TRPC5, KIF24, NIN, KRT34, ZNF76, IMMP2L, PDCL2, UBR3, TFAP2A, FANCC, NFKBIL1, MARVELD3, SLC35D4,
TEAD3, RBM17, MT4, C3orf22, ARGFX, USP43, ZC3H6, MEOX1, AKR1C4, LOC285423, ECE2, RMDN2, NOM1, KNL1, IGSF9B, KRTAP8-1, GTF3C4, ZNF17, TRAPPC11, FANCF, ZNF594, KCNG1, PPL, LMLN, LOC100127886,
LBX2, ADGRF4, ZNF526, TMEM68, GFER, OR56B4, TEDAR, SERTAD4, STX19, UBE2Q2, TTC6, PHF12, TSTD2, CILK1, SLC10A6, CPT1A, ATG4C, ZSCAN22, PRTG, TIPE3, LGI2, ADM, CLNK, EVPL, BRMS1L,
IL19, MORC1, BIVM, LDHD, PNPT1, PDPR, HACE1, FBH1, CYB561D1, APCDD1, CCAR1, CNTNAP4, CHML, SGCZ, SLCO4C1, UBXN2A, HECTD1, IL26, ADGB, RBM11, C1GALT1C1, EDEM3, GNL3LP1, CNTN4, NOD1,
SLC22A15, LOC646934, PARP16, DCDC2, SPRED1, DDR1-DT, DMC1, EFCAB13, SLC26A10P, FOXP2, KIAA1328, FAM153A, ITSN1, ABCA10, DLG2, DNMBP, FGFR3, GATA3, DMRT2, KRTAP3-3, WDR44, ZNF7, PHF6, CAPS2, OTOR,
TAFA4, KLK11, WWC2, PLXNA4, POLR2J4, SFRP1, PCDH1, ZNF35, COG6, LY6D, MAPKAPK5-AS1, FAM163A, SCEL, HLA-DQB2, PSG6, PIP, CYP2C19, APOL5, CHP2, GPA33, S100A7, CNFN, SPINK5, GUCY1A2, CA3,
PCDHGA8, HIGD1B, ABCA5, KCNJ3, SFN, HHAT, SPTLC3, SRA1, JRKL, H1-6, PANX2, TMEM79, CGAS, TBX22, GRPEL2, TACSTD2, GSTA3, PRR34, VGLL1, RPE65, ATP1B3, RSPH4A, OR5AK2, AFAP1L2, RPLP2,
CPA6, HELQ, ANAPC7, DDX31, RLN2, ACE, PRR16, FOXA3, MYSM1, HSF4, FANCM, ZFP37, VTI1A, MISO1, CEP20, DIP2A, CCM2L, GCNT4, CGGBP1, TMX3, SPO11, NAALADL2, TTTY6, TENT5B, KCNC2,
CWC15, TNNT2, APOL2, LINC00597, EDA2R, IL17RE, TRMT44, DEUP1, KIAA1958, FUT3, ZNF670, ANKRD42, NUDT12, INO80, SRFBP1, LIPM, LRMDA, BTNL9, NBR2, TET3, CTSK, COL17A1, GTF2H3, IFNA8, UBE3D,
PPP4R3A, DNAH3, ZNF324B, INTS3, ATAD5, IRAK4, IL31RA, CCDC102B, GRWD1, TRIM65, PIWIL4, OR8J3, CMKLR2, COA8, SEMG2, PACS1, HCG26, KHDRBS2, H2AC21, CERKL, PTPN13, CFAP58, OCLN, LRSAM1, TMTC3,
CEP44, FMN1, CENPO, THRSP, PHF20L1, LOC344065, KCNT2, LARP1B, LEP, RNLS, CCER1, PROSER2, ALKBH4, HERC4, ZNF44, EPHA7, SKA2, RXFP2, PDCD6, LOC342443, LENG8, GLYATL1, ZNF132, PPIL4, LIN9,
CCZ1, MAP3K1, ADAMTSL4, ESRP2, CAMK2N2, LAD1, TXNDC11, TBC1D2, CD109, RNF125, UBQLN4, CIP2A, LOC202181, SUDS3, AEBP2, IL5, ZNF154, OPN5, ZNF680, MMGT1, AP1S3, OR51L1, ACTL8, C14orf93, TMEM44,
PAPOLB, GDPD1, KIAA1143, ZNF678, PTGFR, NLGN1, GALNTL6, LONRF1, LOC343052, CENPL, MLLT10, DIRC1, MGC16025, NRG4, PGBD1, GLDN, FBXW12, ZNF385D, GEMIN5, LAMA1, CHD6, POSTN, MYH14, DGAT2L6, TMEM254,
STXBP5L, ADAMTS18, KRTAP3-2, SYCP3, INHBC, OR5T3, PRSS48, FBXL17, GRB7, KLF4, HNRNPUL2, PGBD2, LIN28B, MAP10, WDR49, SERPINA10, ANO6, TTBK2, TRG, NUBPL, CCDC186, AAAS, CEP57L1P1, CA5B, ALK,
PLPPR5, CNGA1, KRTAP4-12, IGKV1D-8, VPS33A, TMEM128, POLK, ZNF611, SNRNP48, GPR45, PIWIL2, SPPL2A, TASL, HID1, CNST, FERD3L, MIPOL1, GLRX3, VEZT, SP8, GOLGA4, RGSL1, ANO5, BDP1, ZUP1,
KCNJ13, OR1J2, ULK4, ZNF146, PRKG1, TPSD1, LOC100287387, GPR3, ZNF385B, SMO, TMC7, ZNF585A, PDE12, POU3F2, SERPINB7, TRUB1, KIF16B, LRRC37BP1, LRRC31, MAP2K7, IL22RA2, MKRN3, KRT83, CRYGB, LRRC7,
ADH4, FABP4, UBE2E2, INE1, SPRR1A, TWIST1, CES1P1, KRT6B, CDHR1, GABRP, PAPPA, CLCA2, SPRR1B, CCN5, TLR5, SLC22A11, ZNF286A, ADCY8, KLK2, LOC100507424, CRYBG3, S100A2, ZNF160, FLJ11292, PLEKHH2,
PSG7, MAP1LC3C, SLC14A2, C6orf15, COL24A1, IFT80, CCDC18, LMBRD2, AP3B1, EFNB1, LRRCC1, ODAD2, ZNF624, KIR2DS2, RCL1, G3BP1, BROX, ZNF268, LRRC39, SEC16B, TRDN, POU2F3, POFUT1, COL27A1, AKIRIN2,
ZDHHC19, CDC42SE2, FRAS1, MYO3A, SYT14, NBEAL1, HRG, DTX3, ZNF287, USP6NL, DAAM1, NACA4P, CYP24A1, CAMKMT, ZNF462, ARHGEF26, DCBLD1, ZBTB40, POC1B, PHACTR1, TPMT, MAGEA11, AFG2A, MRPL50, BLOC1S6,
SYT13, EIF2AK4, EXOC6B, AKR1E2, COPS9, MPV17L2, ZNF280C, ZNF816, CFD, SLC30A5, TRAFD1, SCGB1C1, COL16A1, RSPH1, ZNF835, TIGD4, GPRC6A, EMID1, ARL13A, CPSF2, RIMKLA, ARRDC1-AS1, BRWD3, ARHGAP10, OR7E5P,
NFIA, COMMD2, SNHG3, ZNF554, CFAP43, TIRAP, ZNF552, LAMC2, ASB8, STAB2, XG, UBIAD1, ZNF283, HOXC8, RICTOR, TMIE, PPP1R3B, KCNJ14, PRKACG, TCEANC2, RCOR2, ABHD11, ARHGAP12, ZFP69, HDAC8,
EFCAB3, ANKRD24, TEPSIN, FOXP1, TRIM7, ADAMTS16, ALDH1B1, PRTFDC1, FAM174A, CSMD3, ALYREF, MON2, GPNMB, TBC1D22B, BPNT1, MASP1, ADAMTS6, KIAA0825, SLCO6A1, MAGI3, ZMYM6, NPHP3, SLC39A1, FRA10AC1, NUDCD1,
PTCHD3, ZSCAN12, SCD5, ZNF511, ADAM32, SELENOK, EAF1, ZNF607, ASB15, DPP9, LCLAT1, METTL15, UCMA, SAMD10, ADGRE4P, SLC24A4, AS3MT, CDK15, GALNT9, MAP7D3, KIAA0894, LOC339803, UBR1, STK40, C11orf16,
CACNA1I, NUP160, PIGX, HDGFL1, LOC392485, KBTBD4, DPP10, AK7, LZIC, TCTN2, HDAC7, ZNF485, TECRL, ETV2, LINC00869, HSF2, SFTPB, HAUS5, PYM1, CCDC174, ARHGAP5-AS1, PKHD1L1, TNKS, IL37, RASEF,
SDHAF4, ATP8B4, ZNF546, ADAMTS10, UBE2F, LARP4, ZW10, RHBDD1, PDCL, H1-8, MYO5B, CACNA1B, GUSBP3, RAB43, TARS3, HIF1AN, TIGD7, FBXW9, RAX2, RBMXL3, FSCB, ANXA2P3, HOPX, CEP95, PPP1R12C,
GBP6, CTNND1, CCR4, AP2A1, TIGD6, GPR180, LOC100506469, SCAI, GLRA3, LIPJ, VN1R3, WNK2, PRRT3, CRISP1, MPP3, IREB2, RBM26, SPN, FHIT, FSIP1, PRAMEF11, SLC10A7, KCNH3, ADAT2, MMP19,
TMEM117, NXPE1, FAT4, KIF6, KLK9, REEP3, NIPAL1, OR1E1, PUS7L, NLRC3, LMNA, ACAD11, PLD5, NPRL2, ZNF407, TIMM8A, BBS2, ZNF597, RAB23, PPIAL4A, UTY, LRRC37B, ST8SIA6, ZNF234, ERGIC1,
LACTB, LINC00472, DMGDH, PPP1R9B, VDAC1P1, PPARGC1A, CDAN1, NEDD1, POU4F1, PABPC1P2, EXOSC3, ARMC5, TEDC1, GRAMD2A, GRIPAP1, PATE1, SLC35F5, ARSK, ARK2C, ZNF329, AWAT1, MOCS1, CPA3, KRT6A, DNAI7,
S100A14, MMP7, RBP7, FBLN2, ADIPOQ, ATP4A, CYP2C9, TNFSF9, PHLDB2, PTX3, SLC30A8, PLAC4, NYAP2, SLC12A8, NCOA5, DOCK11, EDAR, NCOA7, DNAJB3P, DUOX1, IRF2BP2, EIF4G2, HMGXB3, CRP, H2BW2,
ADAMTS19, PBRM1, FCRL5, KL, GP6, RPL7, DLL1, UTP15, F2RL1, FAM182B, RAB7B, PKD2L2, SCNN1B, GGTLC2, SERPINB12, SBNO1, GNA14, ZNF248, DIAPH2-AS1, RECK, PLEKHG5, OR7D4, DSN1, CYP2B6, POLDIP3,
HOXC13, PRXL2B, ROS1, STOX1, UHMK1, CHST5, CEP162, SETMAR, MTM1, MC1R, GLI3, ANO8, CCKAR, ANKRD33, F13A1, MSMB, COL8A1, CEMP1, CARMIL3, PRICKLE2, WBP4, VPS36, GPAT4, UTP25, ZBTB49,
ZNF80, MED29, MIDN, FBXW8, TBC1D32, ALDH3A2, KIAA1586, AGTR2, TMTC1, DMRTB1, H2AC17, PWAR5, EMP2, YOD1, OR52D1, TNFSF12, TDRD9, MON1A, CTPS2, ISL2, SCRN3, TMPRSS11D, SLCO4A1, FRMD5, ERI1,
C1orf87, CYSLTR1, HTR7, PRPF38A, GOLM2, ZNF721, SEMA3F, TRIM5, SLAMF8, ESCO2, MTPN, IRF2BP1, ZNF704, OR2A1, SNX15, DRC8, TMEM223, IGH, NSRP1, FRMD4B, KRTAP1-5, JSRP1, DDX59, SKA3, BCOR,
CCP110, MPZL2, CEP295, ZDHHC5, AGXT2, EPB41L5, IFNK, ACOXL, CFAP70, FAM186A, STK32B, RBP5, CLDN5, KLHL38, ANXA9, LRRK2, MRPL32, LRRC28, KRT20, DNAJC24, TEP1, FSTL5, CLTRN, P3H4, ZNF565,
NTN3, COQ8B, CSN1S1, PSTK, ZMYM1, SIKE1, TAOK1, DDX55, LOC647070, ZNF747, MFRP, CYP4F12, FUNDC1, DOCK5, ZNF687, ARFRP1, AGAP3, ABCA12, CCL17, BARX2, LCN8, CDRT15, PLA2G10, SNHG12, ITGA9,
IQGAP3, POTEA, KIF13A, ZNF257, DUS4L, RAD51B, ARFGEF3, ZNF823, TRIM16, DMAC1, ZNF362, PLCD3, PHYHIPL, KIF26B, CCDC121, MEFV, LINC03124, LIN28A, ADAMTS4, DPY19L4, SAGE1, ZIM3, RAB33B, EXPH5, MEPE,
ZNF354C, SMPDL3A, COL20A1, OR7A17, TPRN, CAGE1, CAPN12, CPN1, VIRMA, SPATA18, SYNE2, API5, DLEC1, ANKRD13C, GOLGA2P2Y, CROT, ADAMTS7, DLX2, ZNF341, ARRDC1, TMEM212, DAPP1, DOCK7, TGM3, RBMX2,
BIRC6, CEP85L, PYCR2, PGAP1, CCNQ, DNAI3, OVOL2, AADAT, SACK1A, MECR, NUTM2F, ZNF506, BTF3L4, OR1M1, MPPED1, KDM1B, LENEP, GPR83, NCR2, PDGFB, GNAQ, GAB3, DYNC2H1, SLC25A16, BAZ2A,
GBP4, TBL1XR1, IRX3, SMA4, SLC5A12, FKSG49, CEACAM19, NUMBL, RFPL1, CPA2, LARS1, CLEC4F, DDHD1, ITPKC, MCF2, LRRC58, DCLK3, THOC1, POU6F2, H2BC26, FOXJ1, SNX24, ZNF443, HHLA2, SLC25A47,
DNAH7, DSEL, ADAMTS15, RBM12B, ADGRL4, PPP4R1L, LHX8, OR52K1, MIB1, ZNF334, MSANTD3, AGPAT3, TIAM2, DCTN5, NPHP1, SH3BP2, PRR11, WDR17, FAM135A, NAPG, NF1, FCF1, KCNK7, HBE1, ZNF528,
ATXN2L, ZNF326, ATP8B1, DAXX, ATP13A4, TTTY13, NKAP, CXCL16, MASP2, P2RY6, SLC6A13, TGM7, KIRREL2, BNC1, SOHLH2, SERPINB2, CLCA1, PURB, KIR3DL3, ZNF623, SMOX, CA1, S100P, PPP1R14C, PRRG3,
MRPS18C, TSBP1, IL18, TRMT61A, THBS2, SIPA1L3, RAPGEF3, KLK14, EPN1, AQP3, SORCS3, ZSWIM1, EXOC3L2, NSD3, CCDC8, GNG2, MAB21L3, LPAR4, KPTN, JUP, OBSCN, CDH13, MED10, ADAM3A, SLC8A3,
RREB1, CYP2B7P, LENG1, KCNH5, OR2H2, SLC37A3, ETV7, EME1, CA12, POLR1HASP, HOXD11, TMSB4Y, CRB1, CNPY4, HS6ST2, ZNF345, MTRF1L, SLF1, SLC26A4, MEAK7, C14orf39, GPR85, ATP1B4, SPATA22, NAALAD2,
SGK2, ADGRV1, FBXL3, SFXN5, BTBD16, PCDHGC3, PRR12, DGCR5, ATXN3L, POLH, HLCS, ZXDB, NRK, LOC284379, MTAP, THPO, LRRC1, MLH3, ZNF521, ZNF492, SLC17A8, MYO18B, NOTCH2NLA, C9orf85, CCDC9,
BEST2, IL10, SBF2, OTUD4, DGCR11, CYP21A2, GON7, CCR6, PCDHGB6, FAM193B, KLF16, MTTP, CDC27, ZNF43, RASSF9, STEEP1, THAP3, GUCA2A, SLC24A2, SMAD5, ERC1, ELMOD2, SOX17, ZNF440, NEDD4,
SLCO1B3, OPHN1, H2AC15, SH2D3A, SMIM14, CALML3, CCDC39, KCNG4, ST8SIA3, SANBR, IL33, HMGCLL1, ATP11C, KIAA0319L, TIMM21, FABP2, MGC10814, SCAND3, SOD3, GALNTL5, UNC5CL, BTBD7, TRPV6, PCDH11X, KIR2DL5A,
CALCR, GJD4, MEF2D, XAGE2, BRWD1, MYCN, COL28A1, LOC729164, SATL1, NR2E3, ELAVL2, LILRA4, RCBTB1, CIAO1, DDX53, ARV1, GFM1, PAFAH2, SPAG11A, SYCN, MCF2L2, CEP19, NOL4L, MCM3AP, LCMT2,
KLRD1, HAUS2, YPEL2, GHRH, POLR3B, PNO1, QNG1, RAD21L1, DTD2, POFUT3, CSTA, GTPBP3, TRPM5, TTI1, CRCP, ZMIZ2, RINT1, MMP2, SIGLEC15, XAGE5, OR6Q1, HNRNPA3P1, GOLT1A, HDAC6, VDR,
GCOM1, HRC, ASAP3, FYRD1, ZNF112, SLC25A21, ABRACL, RPS28, HRH3, HCRTR2, KLK1, HGSNAT, CAPN13, TSEN15, TRMO, DNAI4, ZNF253, SULT1C3, PDE1C, MIA2, RAB40A, APOLD1, SIGLEC8, PIGR, LIPI,
ZNRF2, RAB3C, GRM6, UBR4, GUF1, GPRIN2, TEF, MBTD1, RPF2, ZNF419, LAMA3, ZNF542P, ZYG11B, TTC21B, ZNF563, RHBDL3, RNF157, CHRNG, BICDL1, NDUFAF5, RNF135, GLT1D1, USH2A, ALDH3B2, DBT,
PHOX2B, TMA16, ZNF551, ZNF213, POU6F1, RFX3, IFT70A, PARPBP, ZNF639, TMBIM4, ABCA6, ITGB1, ZNF181, PATJ, PAK1IP1, ZCCHC9, PLXDC2, CDC5L, ZNF75A, APAF1, IQCC, ELAVL3, PCBD2, KIRREL3, CRB2,
LMOD3, CENPH, KLK7, MATN3, ZBTB9, FRMD4A, OXGR1, MROH8, HPGD, PKDREJ, UPK3B, CSNK1G1, LMO7, ZPR1P1, GPC5, GYPE, MYH2, MFAP3, PGF, VPREB1, KRT23, GAGE3, HSD11B2, DEFB1, FAP,
TFEC, P4HA3, CLDN1, ZFYVE19, CD1A, SUGT1, SDC1, LOC644450, LOC440786, TAF1B, RAG2, SPATA9, SLC12A1, GEMIN8, ZNF641, MIS18BP1, DYNLT2, ZNF562, KCND2, RAB36, GRM4, TERT, GPATCH4, EREG, IL12B,
CHD9, NANOS3, SUZ12P1, LMTK3, FBXO16, LMOD2, DAW1, PLIN1, JAKMIP3, GPR153, RIPOR3, RS1, DCLK2, PAGE3, LRRC56, CAPN9, OCSTAMP, SLC26A9, NRIP2, FOSL2, CEP128, NRAP, C2orf68, DPY19L3, CBLN4,
ACVR2A, RPAP2, SRL, ZNF260, MR1, B3GNT5, NOP2, TIGD1, CD96, LOC57399, SETD1A, PNPLA8, SMARCAL1, PIGA, NUF2, COX6A2, VIL1, KRT31, INGX, NSMCE3, TRIM43, LYSMD1, TRIM63, ATP13A3, CSMD2,
DQX1, FCRL6, TNFRSF13B, KIFC1, PPIL6, ANKRD31, PIK3R5, DGKE, KRT8P12, TAT, LCA5, ATOH8, TMPRSS15, AMELX, PDE6C, BLZF1, NEURL1, PRKG2, ZNF556, ETAA1, TAS2R9, PRELID3A, L2HGDH, CEP57L1, SNX25,
UGT2B10, ARVCF, RP2, ABCA13, ERC2-IT1, EDC3, UNC45A, TMEM18, BRIP1, SLC2A11, SLC22A9, MAML3, IL5RA, PPARA, PRSS35, KLF14, BAHD1, AFF3, OR1L1, OR10G7, SLC39A11, PRX, GBA1LP, GPR50, TRGV5,
TYRP1, ERICH3, CNN2, MYF5, RALBP1, SDK1, LOC284244, CCDC187, PRDM8, MYLK3, SPATS2, HGD, NR5A2, TBC1D10A, DUOX2, RNF213, MLANA, MAB21L4, ANKRD26, KCNB2, VPS8, ACTN4, KLHL23, TAAR8, GP2,
CSPP1, OASL, EML4, ARHGAP18, PVR, ZNF254, NKX6-1, DAZL, CTNNA3, RASAL2, TSPY1, TSLIG1, SLC6A2, LLPH, UBA6, VPS52, REG3G, SUGCT, OR9I1

Gene set: Skin
The integument of an animal (as a fur-bearing mammal or a bird) separated from the body usually with its hair or feathers. (BRENDA Tissue and Enzyme Source Ontology, BTO_0001253)
